Factor: RBL1 (RB transcriptional corepressor like 1)
Species: Homo sapiens
Database: ChIP-Atlas target genes
Method: ChIP-seq peaks within 1 kb of the transcription start site, averaged over public experiments; at most 1,000 genes are listed

Genes ranked by mean peak score (1000):
MTRNR2L2 MTRNR2L8 LTA4H RGPD2 RGPD1 SHF CCDC107 H4C8 NCOA7 KNL1 THOC3 RPS29 GSTA4 PRMT5 FBXO31 POLR3E NDUFS7 ILF2 CYP4F11 RTTN MRPL39 SEC13 PARP2 MTRNR2L9 C10orf88
POLG BCAR3 HSPA6 LOC389831 CDC73 NEMF NBPF1 MS4A8 IFT56 CENPS-CORT CENPS TIA1 MKS1 C1orf74 KAT6A VRK1 TSEN15 ZNF839 DMTF1 TEFM PBK PLTP CRNKL1 CFAP61 OXSM
NGLY1 ITGB3BP EFCAB7 BUD13 FBXO4 SQSTM1 SMARCC2 MGAT4B WASHC1 KLHL12 ZDHHC6 VTI1A KIF15 KIAA1143 GTF3C3 PPIH FAM227B DTWD1 GCLM TBC1D19 ZNG1A CCDC150 CFAP418 B4GAT1 HEMK2
USPL1 HMGB1 MND1 NABP1 COG6 UTP15 FANCF ANKRA2 OPA1 AP3B1 RGPD8 RGPD6 RGPD5 RBM7 C11orf71 DNAJC10 ERRFI1 DYNC2H1 PLK2 TMEM106B GAGE2C GAGE2B GAGE2A TMEM14A POLR2J3
GTF2H2C_2 GTF2H2 CEP128 AMZ2 SYNJ2 PHOSPHO2 CFAP210 PLCB1 APC PRKDC COMMD2 ANKRD26 MMAA IARS1 COMMD9 TRAF6 RNF32 RAG1 ZNF23 SLC35A3 PPID DNAJC6 RPGRIP1L FTO B3GAT2
GTF2H5 GEMIN5 WASHC4 NOL8 CENPP MRPL21 IGHMBP2 ICE2 ZAR1L RTKN2 BRCA2 PSMD6 LOC100287896 LIPT2 GTF2H2C CMTR2 ZNF2 UCHL5 RO60 NDUFA8 MORN5 FAF1 ZSCAN12 STARD6 RMDN2
PDE1C KCTD18 FANCD2 DEPDC1 CCDC59 C18orf54 ZNG1F ZNG1E ZNG1C ZNF326 TCAIM FAM174A SUMF2 SGO1 DNAJC19 SH3YL1 MAP10 ACP1 UQCRFS1 TBC1D32 SLF1 PSME3 PSMB2 KIAA0825 SLC30A5
NMNAT1 MTMR2 LZIC HBS1L FGGY CXorf38 CSRNP2 VPS37A OXNAD1 HMGN4 DPH3 CNOT7 TMEM237 SKA3 PREB NBEAL1 MRPL57 TDRP PYURF PSMF1 PIGY NHLRC1 MED17 HERC3 ZNF614
VTA1 THOC1 RPS20 RNLS PPA2 NMBR MRPS30 LUZP2 FAM162A DNAJC1 CENPC CCNDBP1 MIX23 USP40 SMIM8 SLC25A24 ETNK1 C1orf53 ARHGAP22 TMEM260 TAMM41 NOB1 NDUFA12 ZNF451 SLTM
FUT8 ACYP2 ZNF770 XPO5 USP17L8 RBKS RANBP2 POLH FBXL5 EMSY BABAM2 ZC3H8 URB2 TAF5L SLC44A1 ZSWIM7 TTC19 PRMT2 NUDT4 MRPS23 CYCS CRYBG3 BAG2 SAAL1 HSPH1
FBXW2 FAM53C CDC25C ACTR8 ZC3H6 UCHL3 SPEF2 POM121 PGBD2 ERCC6L2 COMMD6 ACBD6 USP17L2 STX16 SLC30A9 NCEH1 MRPS5 MOCS2 XTBD1 ANKRD18B TFPI2 GOLIM4 ZNF180 TRIP4 TMEM41A
TCAF2 SVIP SPAG16 SC5D PTPDC1 PCLO PARPBP PAFAH2 NUP37 MOSPD2 MNS1 IGSF11 FANCB DEFB134 COQ2 CMSS1 SIK2 RNMT KRTAP4-6 MIMS1 DUS4L-BCAP29 DUS4L COG5 CLN5 ZWINT
WBP4 VEGFC DYNLT2 RSRC1 MAT2A LRIF1 ERMARD ELF1 EEF1AKMT1 DPY19L4 CEP68 BMS1 YEATS4 PSMD12 NIP7 NFAT5 EIF2D DCAF10 CTDP1 COG8 ZNF285 WDR36 WDR35 TGFB2 SRPRB
PSMD7 PPWD1 KANSL3 CENPK CCDC146 BUB1B ANKRD46 AATF VPS8 TSG101 SEC62 MTMR6 PABIR1 ZNF354C PDE7A MTRR MTLN MED23 MAPK1IP1L KLHDC1 GTF3C4 GHITM FASTKD3 FAM234B DDX31
CCNL1 ANKAR ZNF583 WDHD1 TMEM175 TATDN3 SOCS4 RPL5 RPL22L1 PHLPP1 NSL1 NBPF3 NAT10 MSMO1 H2BC18 GAK CHMP7 RUVBL1 PRMT9 PIGC PARL NUP54 FRA10AC1 EEFSEC DNAJC9
CORO1C CEP83 ARL13B ACTR5 TRMT5 TMEM42 THUMPD2 SLC38A6 RRM2 PSMD9 PRKACG MNAT1 KRTAP2-1 HPD HMGCL ATP5F1E ZC3H15 ST7 SLC39A6 RFC3 RAD18 PARP11 MTHFD2L MRE11 FILIP1L
DYRK4 CD300LG ARL6IP1 ANKRD49 AKAP7 SAYSD1 SAR1B PGM1 KLHL11 CEP192 ATG5 FAABTP STX18 SEL1L PPP6R3 PCNA MFAP3 METTL5 LRRC59 KRTAP2-4 FERMT1 FAM114A2 EHD4 DTD1 CHD1
CCDC92B ZNF721 VCP TPST1 TPBGL SPDL1 SARAF SACM1L PIGG PDCD5 NUDT4B GNPDA2 ZSCAN22 SGCB SF3A3 PLSCR4 MED9 MAD2L1 LYPLAL1 FAHD2B DR1 ZW10 UBQLN1 SDCBP RAB6C
PDCD6IP NET1 MTIF3 DYNC1LI2 DPP9 DCUN1D5 CFAP161 ALDH1A2 WDR53 TMA16 SPATA7 PRKCQ LRRC37A3 H2BC11 H2AC11 FBXO45 CTSC ZCCHC9 VPS36 TXNDC17 SOCS5 SLC25A51 SKA1 RPS28 OGFOD1
NUDT21 NDUFAB1 NDUFA7 KIAA0753 HSPE1-MOB4 HSPE1 HSPD1 GMCL1 FIGNL1 ZSCAN9 ZCCHC4 UBE2Q2 TRIM52 SUMF1 SREK1 SPOP SPCS3 MRPS31 METTL26 GOSR1 EXO1 DONSON CTNNB1 ANKRD18A ZNF248
WDR4 TIMM23 TICAM2 SGSM3 SETD9 POMP PIK3C2B NDUFB6 MRM3 IQSEC3 GLOD4 TSLIG3B EIF4H DYNC2I1 DHDDS COX6C BIRC5 SUPT3H SRGAP1 RBSN QTRT2 PEX3 PCNX2 NUDCD2 NFYB
NFKBIZ MOXD1 LONP2 IRAK3 HSF2 HMMR FAM219A DNAI1 DDAH1 CZIB CCDC191 ADAT2 ABCC11 ZSWIM2 ZSCAN30 ZNF518A WDR43 UFSP2 TRAM1L1 TMLHE STIMATE-MUSTN1 STIMATE SST SPRY3 SLC38A4
RIPPLY2 RERG RABIF PRKAR1A PKN2 PHACTR2 PEX2 NOX4 MLH1 METTL9 MAGEF1 FOCAD FAM161A EPM2AIP1 DUS2 DDX28 CPD COX7A2L RLIG1 ANGPT1 UROS SH3BGR SDHD RHBDD1 PRICKLE1
NUF2 MORN2 MEF2A MAP3K2 LEMD3 LCA5L KRTAP4-12 KLHL7 INTS13 FGFR1OP2 DHX57 COMMD8 CASC3 BCCIP ATR ASAH2B ZNF772 CDC50A SGCE SETDB2 PHF10 PEG10 PALS1 HLA-A HEXA
GOT2 GNE GET1 DEPDC1B CEP55 CAB39L ACSL3 VCPKMT TVP23B STARD5 SECISBP2 SDHAF4 GXYLT1 GLIS3 FBXO38 WDR41 TRIP11 SMIM10L1 PRH1-TAS2R14 POLE4 MESD KRTAP1-5 HEXB GGH EXOC6B
ZNG1B ARID2 ACO1 UBA6 IFT70A SRRD RERE RBMS1 RANBP6 RAD54L PNPLA8 PLCE1 PIAS2 PARG NXF1 NUP133 MTFR2 MRPL45 LRBA KRTAP4-8 KATNAL2 HPS4 GRAMD2B FANCI EREG
EHD3 DNAJC11 CHEK1 CAPN14 ARHGAP6 UQCRC1 UGP2 TSR3 RWDD1 RRM1 POLA2 PELP1 PDE4DIP OTUD7B NDFIP2 ME1 MARS2 LIMS1 GNPTG ESD ELK4 DIAPH3 DDX19A DDX11 CEP295
AHI1 ACADM ZNF577 VDAC3 TRMO TMX1 TMEM183A TGDS SNX19 SECISBP2L PCTP PALB2 MED4 HM13 H2BC13 H2AC13 GNPNAT1 GLDN DCTN5 COX18 COL1A2 CD164 CARNMT1 C18orf32 C17orf75
ATP5MC2 AGBL3 ZNF546 ZCWPW2 TACSTD2 SERP1 RNF168 PTPN13 PNPT1 EIF2A CBLL1 HAPSTR1 BBS7 B2M AZI2 ARL14EP ZNF25 TMEM128 SUPV3L1 RARS1 MRPS24 MCPH1 MAN1A2 HDAC4 GPHRA
FUS FITM2 ERCC6L DYRK3 DHRS4L2 DCLRE1B CSPP1 CEP152 BDP1 ATP6V1H AP4B1 ANAPC5 XKR9 UBE2D3 STAMBPL1 SRP19 SLC25A21 SCFD1 PRELID3B PAK1 NUP107 NOCT NDUFAF4 MRPL40 MRPL3
MORF4L2 MMADHC LSM11 LRP12 LOC100996750 LACTB2 KRTAP4-7 KLHL32 KIFAP3 JRKL IRAK1BP1 IFT57 HMGCLL1 HIRA GUCY1A2 GRIA4 GPAM GLIPR1L2 EMC2 DUS1L DNAJA2 CTAGE8 CTAGE4 CFAP206 CD274
CCDC82 CCDC66 CEP15 BTF3 ARL6 API5 AMMECR1L AGPAT5 TM7SF3 TDP1 SMAD5 RIPK2 RELCH RBAK-RBAKDN RBAK PPT1 PIGN PIGF PIAS1 SLC60A2 MAP4K5 CRIPT CCDC7 CAPZA2 CALM2
BIRC6 ATL1 ARF4 UGGT2 TRIP13 SCAMP2 RPS3A RBM45 RAB27B PRKAB1 POLR2C NUTM2E NSFL1C NEU3 NANP MLF1 GTPBP10 FAM124A EXOSC8 ERCC5 DNAJA3 DENR CUL5 CTSO CNTLN
CCDC169-SOHLH2 CCDC169 BRD9 AVEN ASAH1 TSPYL5 SNX14 SNRPG POLN KHDC1L INTS12 HUS1 HSD17B4 HPS5 HAUS3 GTF2H1 GSTCD FANK1 DNM3 CLIC4 ATP10D ALG1 TRIML2 TRIM44 TGFBR2
SUGT1 SLC38A2 SEPSECS RNF7 RNF13 RIC8B REEP3 RCBTB2 PINX1 PHF3 NECAP2 MRPL55 MIPOL1 MGAT4A MARCHF8 MAP3K13 KTI12 JMJD1C FER FDFT1 EPHX2 CEP43 BCAT1 ARPC1A ANXA6
ACTR3 ABTB2 ZCCHC7 UTP18 USP31 TP53I3 TOP1 THAP12 THAP10 SERF1B SERF1A RTN3 RPL7 RDH10 POLG2 NUDT2 NIPSNAP3A MRPL17 MINPP1 MBTD1 LRRC49 KIF24 INTS7 HTT HINT3
GVQW3 GOLGA1 DTL DPY30 COG2 CISD1 CD302 AHCYL1 ZNF148 XYLB USP48 TTC33 TRMT44 TNPO1 TIPARP TBCA SPTAN1 SIRT5 OSGIN2 NUDT16 NOL10 LMTK2 EED CSNK1G3 ARFGEF2
ACOX3 TRIM37 TRDMT1 TMEM33 TIMMDC1 TBK1 SLC25A46 RPGR RMDN1 RC3H1 R3HCC1 POLR3G POLR3F NEIL3 MOK MBLAC2 KCNH1 FRMD6 EML4 EID1 DZANK1 DUSP18 CPNE3 COPS8 YARS1
TRMU TAF3 SFR1 SERINC3 SELENOH S100PBP RRN3 PSMG1 PDXDC1 NUDT15 NDUFA10 MTHFSD MORC2 JAM3 HEXD GALNT11 DEPDC7 DAGLB CCDC91 CBLB ADI1 ZNRF2 ZNF582 WDR11 TMA7
STAU1 SLC35A1 SCAPER RDH14 PPP1R3D POLD3 PINK1 PDAP1 NRXN2 NDC80 MTF2 MGST3 METTL4 MAP3K7CL KRTAP4-11 IFT52 H3C2 GTF2A1 GSK3B GOSR2 FIP1L1 FAM217B CFAP20DC CCNI CCDC51
